GO term: nuclear mRNA surveillance of mRNP export
Species: Sus scrofa
Database: Gene Ontology annotations
Description: The set of processes involved in identifying and degrading incorrectly formed or aberrant nuclear mRNPs docked at the nuclear pore complex prior to export to the cytoplasm.
Identifier: GO:0071032
Synonyms: nuclear mRNA catabolic process of mRNAs in aberrant mRNPs; nuclear mRNA quality control of mRNAs in aberrant mRNPs
Parent terms: is a nuclear mRNA surveillance
Aspect: biological process
Evidence codes: IBA biological aspect of ancestor

Genes annotated directly (1):
- SWT1 (SWT1 RNA endoribonuclease homolog): involved in, IBA
